Organism: Mus musculus
Source: CellMarker 2.0
Tissue: Bone marrow
Condition: normal

Marker genes (5):
- Slamf1 (signaling lymphocytic activation molecule family member 1): reported as CD150; single-cell sequencing (PMID 28584094)
- Ly6a (lymphocyte antigen 6 family member A): reported as Sca-1; single-cell sequencing (PMID 28584094)
- Cd34 (CD34 antigen): single-cell sequencing (PMID 28584094)
- Lin: single-cell sequencing (PMID 28584094)
- Kit (Kit proto-oncogene receptor tyrosine kinase): single-cell sequencing (PMID 28584094)

Cell type: Pre-megakaryocyte-erythroid progenitor cell, Bone marrow
Papers: Reconstructing blood stem cell regulatory network models from single-cell molecular profiles. Proceedings of the National Academy of Sciences of the United States of America 2017 (PMID 28584094)
